# PMC4608010-srep15184-s1.xls-uniqGenes UP DN Targets-HAN SATB1 TARGETS DN

Organism: Homo sapiens
Source: Enrichr library Rummagene signatures
Set type: gene sets mined from supplementary tables of open-access papers
Resource: https://rummagene.com/

Labelled up (363):
ACAA1, ACAT2, ACO2, ADARB1, ADM, ADSL, AHI1, AIFM2, ALDOC, ALG12, ALG13, ANKRD1, ANTXR1, AP1M2, APOC1, APOL1, APOL2, APOL3, APOL4, ARFGAP3, ARL8B, ARMC8, ARNT2, ASL, ASPH,
ATG7, ATM, ATP11B, ATP13A2, ATP13A3, ATRN, ATXN10, AUP1, B3GALNT1, BASP1, BCAP29, BCHE, BMP3, BNIP3, BRD1, BRMS1, CALD1, CALU, CAMSAP2, CASP4, CASP5, CASP7, CCPG1, CD164, CD34,
CD40, CD82, CDH1, CDH16, CDH19, CDH3, CDH4, CDH6, CDS2, CELSR1, CEMIP, CEMIP2, CENATAC, CERK, CHRDL1, CHST15, CHST3, CITED2, CLDN1, CLDN10, CNOT10, COL4A5, CPD, CRELD2, CRY1,
CRYBB2, CSF2RA, CSPG5, CTNNB1, CTSZ, CXADR, CYP26B1, CYP51A1, DCTN5, DDAH1, DDIT4, DDX10, DENND1A, DENND4A, DENND5B, DESI1, DHCR24, DNAJB12, DNAJB6, DNAJB9, DNAJC6, ECHDC1, EDRF1, EEF1A2, EIF2AK3,
EIF3A, ENG, ENO2, EPAS1, EPB41L1, EPB41L3, EPM2AIP1, EVI2B, F2RL2, F3, FADS3, FAM149B1, FBXO10, FKBP1A, FKBP1C, FLT1, FNDC3B, FST, FSTL1, FYN, FZD4, G3BP1, GABRA2, GALNT1, GGCX,
GGT1, GGT2P, GGT3P, GGTLC1, GGTLC2, GGTLC3, GLRX, GNAI1, GOLGA2, GPNMB, GPR21, GPR35, GRAMD2B, GRAP2, GRK5, GSTM3, GTSE1, HDAC4, HLA-DOA, HMGCR, HMGCS1, HNRNPA1, HNRNPA1L2, HNRNPA1L3, HOXB7,
HRH1, HSPA2, HYAL3, HYI, IFNAR1, IGFBP5, IL13RA2, IL18, IL18R1, INSIG2, ISG20, ITPR1, JAK3, KAT6B, KIAA0930, KISS1, KLF5, LAMA5, LAMB1, LAMB2, LATS1, LDOC1, LGALS8, LPAR1, LRRC42,
LTBP1, M6PR, MAFF, MAGEB1, MAGEB2, MAGEB4, MAPK11, MAPK8IP2, MAT2A, MBP, MCAM, MCAT, MCOLN3, MEGF9, MFN1, MGST1, MICALL1, MITF, MKNK2, MLLT11, MMP1, MSMO1, MX1, MX2, MYL9,
MYO1D, N4BP2L2, NACC2, NAGA, NCAPH2, NCOA3, NDRG1, NDUFA6, NDUFV2, NEDD4, NELL2, NEO1, NINJ2, NKTR, NME1, NNMT, NOL3, NR3C1, NUDT13, NUP50, OAS3, OGG1, OSTM1, P4HA1, PACSIN2,
PAPSS2, PCDH9, PCSK5, PDCD4, PDE4D, PDE8A, PDGFRL, PDXK, PHTF1, PIK3CD, PLAC1, PLOD2, PLPP3, PLXNB2, PMM1, PMP22, POLDIP3, PPP2R2D, PPP6R2, PRKAG2, PRMT6, PSMB7, PTGS2, PTPRE, PTPRF,
PUS7, PXDN, PYROXD1, QKI, RAB11FIP1, RAB11FIP2, RAB22A, RAB8B, RABAC1, RABL2A, RABL2B, RANBP2, RANGAP1, RASGRF1, RBCK1, RBKS, RBM19, RBX1, RC3H2, REEP3, RETREG1, RHOB, RIMS2, RND3, RNF41,
RPL23, RPS6KA2, RRP15, RRP7A, RRP7BP, SAMHD1, SAMM50, SAP30L, SBF1, SC5D, SCO2, SDC2, SERPINB8, SERPINH1, SETX, SFN, SFXN3, SGPL1, SH3GLB2, SHFL, SHOC2, SHTN1, SLC17A9, SLC1A1, SLC25A17,
SLC2A14, SLC2A3, SLC2A6, SLC30A1, SLC7A11, SLPI, SORL1, SPTBN1, SRGN, ST13, ST13P4, ST13P5, STX3, STXBP1, SYNGR1, SYNGR3, TAF1B, TAP1, TBL1X, TBL1Y, TCEA2, TFAP2C, TMEM218, TMEM45A, TMEM45B,
TNFRSF21, TOB2, TOR1A, TOR1B, TOX, TPCN1, TPCN2, TPM1, TRMT61A, TSC1, TSPO, TST, TTC38, TTPAL, TUBA4A, TXNRD2, UAP1L1, UCP2, ULBP1, ULBP2, ULBP3, UTP20, VLDLR, VPS13C, WASF3,
WASHC4, WDR77, WDR83OS, WNT5A, XBP1, YIPF6, ZAP70, ZCCHC24, ZDHHC3, ZNF202, ZNF35, ZNF804A, ZRANB2

Study: PMC4608010
